mature B cell differentiation involved in immune response
Homo sapiens, miEAA, miRPathDB GO Biological process mature

microRNAs (1):
- hsa-miR-146a-5p
